Drugs and their targets in the Therapeutic Target Database (DSigDB)
Organism: Homo sapiens

Deltorphin C: inhibitor of OPRD1
(-)-isoelaeocarpiline: inhibitor of OPRD1
CHEMBL348023: inhibitor of OPRD1
Naltrindole: drug s of CD40; antagonist of OPRD1
LPH (61-91): antagonist of OPRM1, OPRK1; agonist of OPRD1
Dermorphin: inhibitor of OPRD1
5'-Guanidinonaltrindole: activator of PRKCE; inhibitor of OPRD1
BW 373U86: inhibitor of OPRK1; agonist of OPRD1
Grandisine C: inhibitor of OPRD1
HS378: antagonist of OPRD1
Biphalin: inhibitor of OPRD1
CHEMBL471243: inhibitor of OPRK1
U-50488H: agonist of OPRK1
Asimadoline: agonist of OPRK1; drug s of OPRK1
Ici-204448: inhibitor of OPRK1
CHEMBL563496: inhibitor of OPRK1
zyklophin: inhibitor of OPRK1
Dezocina: antagonist of OPRK1; drug s of OPRK1
FEDOTOZINE: agonist of OPRK1
Oxymorphindole: inhibitor of OPRK1
Etonitazene: inhibitor of OPRK1
PHENAZOCINE: inhibitor of OPRK1
Ketocyclazocine: inhibitor of OPRK1
elaeocarpenine: inhibitor of OPRK1
145544-79-2: agonist of OPRK1
Salvinorin B: inhibitor of OPRK1
CHEMBL435077: antagonist of OPRK1
CHEMBL560302: inhibitor of OPRK1
clioquinol: inhibitor of OPRK1
morphine: inhibitor of OPRK1
Nalorphine: agonist of OPRK1
BRL 52537 hydrochloride: agonist of OPRK1
chloroxine: inhibitor of OPRK1
AC1L41SZ: agonist of OPRK1
Lofentanil: inhibitor of OPRK1
Nalfurafine: inhibitor of OPRK1
Salvinorin A (ester): inhibitor of OPRK1
ANISOCOUMARIN H: inhibitor of OPRK1
salvinicin B: inhibitor of OPRK1
CHEMBL366917: inhibitor of OPRK1
